Set: digestive tract development (GO:0048565)
Species: Caenorhabditis elegans
Database: WormEnrichr library GO Biological Process AutoRIF Predicted zscore
Set type: genes predicted for the term from their co-expression with genes already linked to it

Genes (200):
aat-3, aex-3, afd-1, ajm-1, apa-2, arrd-4, atg-2, atgp-1, attf-4, B0198.3, bam-2, bug-1, C06B8.7, C14A11.2, C24A8.6, cam-1, camt-1, cbp-1, cdh-1, ced-11, ceh-20, cfi-1, chd-3, chd-7, cls-3,
cnt-2, coh-1, cpna-5, crb-1, cst-2, ctbp-1, daf-1, daf-19, daf-3, daf-5, ddr-1, ddr-2, dep-1, dgn-1, din-1, dip-2, dlg-1, dpy-21, dpy-22, dpy-23, dpy-27, dys-1, ebax-1, egl-10, egl-19,
egl-27, egl-30, egl-44, elks-1, epg-7, exc-7, F10E7.9, F10G8.8, F25F8.1, F26F12.3, F28C1.3, F33G12.6, F46H5.4, F52G3.1, F53B3.5, F53C3.5, F54C8.6, fln-2, fmi-1, fmil-1, frm-5.1, frm-7, gap-2, gei-4, gei-8,
gogo-1, gpb-1, grdn-1, grk-1, hda-4, hif-1, hlb-1, hlh-30, hpk-1, hst-3.2, igcm-3, jac-1, jmjd-3.1, jnk-1, K05F1.6, K09F5.6, K10C3.4, klc-2, kpc-1, ldb-1, let-526, lgl-1, lin-14, lin-17, lin-59,
lit-1, lrch-1, lrk-1, lron-11, lrp-2, M02E1.1, madd-2, magi-1, max-1, mec-8, mig-10, mig-15, mig-38, miz-1, myrf-2, ncam-1, ncx-3, nhl-3, nhr-1, nhr-4, nhr-46, nlr-1, nrx-1, nsy-1, ogt-1,
olrn-1, pha-4, pkn-1, plc-1, plx-1, plx-2, pry-1, ptp-1, ptp-3, ptrn-1, R03H10.2, R04E5.8, rbc-1, rga-9, rig-1, rig-3, rpm-1, rsf-1, sax-3, scd-1, sdn-1, sea-2, set-16, set-19, shn-1,
slo-1, sma-9, spc-1, sup-26, sup-37, syd-1, syd-2, syg-1, syg-2, tag-278, ten-1, tln-1, toca-1, toe-4, tol-1, tpa-1, ttx-1, ttyh-1, tub-2, unc-10, unc-103, unc-14, unc-2, unc-33, unc-34,
unc-36, unc-44, unc-5, unc-51, unc-53, unc-70, unc-73, unc-79, unc-84, vab-15, vab-3, vhp-1, W03G11.4, W06H8.6, wdfy-3, Y39G10AR.11, Y43F8C.3, Y64G10A.7, Y75B8A.6, zag-1, zfh-2, zfp-1, ZK287.1, zoo-1, ztf-6
